PCF11 (Saccharomyces cerevisiae): relations recorded in curated interaction databases

PCF11 interacts with ADA2 (IntAct/BioGRID) [PMID 10688190, 14690591]; ART5 (IntAct) [PMID 14690591]; CCR4 (BioGRID) [PMID 29158339]; CDC23 (IntAct) [PMID 14690591]; CLP1 (IntAct/BioGRID) [PMID 10688190, 11283351, 11344258, 11689695, 11805826, 14690591 and 11 more]; HAP2 (IntAct) [PMID 14690591]; IMD2 (IntAct/BioGRID) [PMID 16429126]; IMD3 (IntAct/BioGRID) [PMID 16429126]; IMD4 (IntAct) [PMID 16429126]; LSM5 (IntAct) [PMID 14690591]; LSM8 (IntAct/BioGRID) [PMID 9207794, 10900456]; MRPL51 (IntAct) [PMID 14690591]; NAB2 (BioGRID) [PMID 19840948]; NAF1 (IntAct) [PMID 14690591]; NOP56 (IntAct) [PMID 14690591]; NRD1 (BioGRID) [PMID 22028667]; NSL1 (IntAct) [PMID 14690591]; PAB1 (IntAct) [PMID 16429126]; RAD54 (IntAct) [PMID 14690591]; RPL13A (IntAct) [PMID 16429126]; SAP1 (IntAct) [PMID 14690591]; SNX3 (IntAct) [PMID 14690591]; SSA2 (IntAct) [PMID 16429126]; SSU72 (IntAct/BioGRID) [PMID 12704082, 16429126]; ZPR1 (IntAct) [PMID 14690591].
PCF11 is in a complex with CLP1 (IntAct) [PMID 14681455]; HRP1 (IntAct) [PMID 14681455].